positive regulation of circadian rhythm
Homo sapiens, Harmonizome dataset GO Biological Process Annotations 2023

Any process that activates or increases the frequency, rate or extent of a circadian rhythm behavior. (Gene Ontology, GO_0042753)

Link: http://amigo.geneontology.org/amigo/term/GO_0042753
Set type: biological process
Association: gene-biological process associations from curated gene annotations
Measurement: association by literature curation

Genes (12):
BMAL1, BMAL2, BTRC, CLOCK, CRH, FBXW11, KAT5, NKX2-1, NLGN1, RORA, RORC, THRAP3
